GO term: endoplasmic reticulum exit site
Species: Schizosaccharomyces pombe
Database: Gene Ontology annotations
Description: An endoplasmic reticulum part at which COPII-coated vesicles are produced.
Identifier: GO:0070971
Synonyms: ER exit site; transitional ER
Parent terms: is a cellular anatomical structure; part of endoplasmic reticulum
Aspect: cellular component
Evidence codes: IBA biological aspect of ancestor; IDA direct assay; IEA electronic annotation; ISO sequence orthology; TAS traceable author statement

Genes annotated directly (4):
- sec31 (COPII-coated vesicle-associated protein Sec31): is active in, ISO; IBA
- SPOM_SPCC61.04C (Rab GTPase-binding protein): is active in, TAS PMID:41717013
- sec24 (coincidence detector Sec24/Sfb2 subunit): is active in, IDA (existence overlaps mitotic M phase) PMID:18184749; IBA
- sec16 (multidomain vesicle coat component Sec16): is active in, IBA | located in, IEA

Genes annotated directly: is active in, IBA (4):
- sec231 (COPII cargo receptor subunit Sec23a)
- sar1 (Arf family GTPase SAR1)
- sec2302 (COPII cargo receptor subunit Sec23b)
- sfb3 (COPII-coated vesicle-associated protein Sfb3)
